# Onco-MiRNAs

Organism: Homo sapiens
Source: miEAA, TAM Function precursor

microRNAs (38):
hsa-mir-146b, hsa-mir-196a-1, hsa-mir-92a-2, hsa-mir-106b, hsa-mir-21, hsa-mir-27a, hsa-mir-22, hsa-mir-455, hsa-mir-146a, hsa-mir-18a, hsa-mir-191, hsa-mir-19a, hsa-mir-107, hsa-mir-214, hsa-mir-24-2, hsa-mir-203a, hsa-mir-20a, hsa-mir-372, hsa-mir-194-2, hsa-mir-373, hsa-mir-24-1, hsa-mir-194-1, hsa-mir-93, hsa-mir-150, hsa-mir-222,
hsa-mir-17, hsa-mir-20b, hsa-mir-224, hsa-mir-106a, hsa-mir-18b, hsa-mir-155, hsa-mir-210, hsa-mir-92a-1, hsa-mir-196a-2, hsa-mir-19b-2, hsa-mir-19b-1, hsa-mir-221, hsa-mir-223
